mtor signaling pathway
Homo sapiens, Harmonizome dataset Biocarta Pathways

mTOR signaling pathway regulates cellular processes such as translation, ribosome biogenesis, cell growth and autophagy and is regulated or responds to growth factors, energy metabolites and/or levels of nutrients. (Pathway Ontology, PW_0000180)

Link: http://cgap.nci.nih.gov/Pathways/BioCarta/h_mTORPathway
Set type: pathway
Association: protein-pathway associations from curated pathways
Measurement: association by literature curation

Genes (24):
AKT1, EIF3A, EIF4A1, EIF4B, EIF4E, EIF4EBP1, EIF4G1, FKBP1A, GH1, GHR, IRS1, MKNK1, MTOR, PDK2, PDPK1, PIK3CA, PIK3R1, PPP2R5D, PTEN, RHEB, RPS6, RPS6KB1, TSC1, TSC2
